# Viral_Zafrakas07_22genes

Organism: Homo sapiens
Source: GeneSigDB
Tissue: Viral
Study organism: Human
Platform: affy_U133A
Source paper: PMID 18288381, Table21

Table II. Down-regulated genes and ESTs in all 16 comparisons.

Genes (13):
- ASPM (assembly factor for spindle microtubules)
- CCNB1 (cyclin B1)
- CDKN3 (cyclin dependent kinase inhibitor 3)
- CKS2 (CDC28 protein kinase regulatory subunit 2)
- FBLN1 (fibulin 1)
- FEN1 (flap structure-specific endonuclease 1)
- HMGCR (3-hydroxy-3-methylglutaryl-CoA reductase)
- MELK (maternal embryonic leucine zipper kinase)
- PCLAF (PCNA clamp associated factor)
- RRM2 (ribonucleotide reductase regulatory subunit M2)
- TMEFF1 (transmembrane protein with EGF like and two follistatin like domains 1)
- TOP2A (DNA topoisomerase II alpha)
- TYMS (thymidylate synthetase)
